Transcription factor: GLYR1 (glyoxylate reductase 1 homolog)
Species: Homo sapiens
Database: ChEA3 tissue library, ovary
Content: genes co-expressed with the factor in samples of this tissue

Co-expressed genes (300):
GLI2, MAML1, SLX4, ESPNL, DVL3, FOXP4, FUS, CRAMP1, SNRNP200, CACNG5, ZNF212, SRRM2, RP11-496I2.7, DDX39B, C1QL4, ABCC1, AC007389.1, CMTM5, VAX2, MED12, KRABD3, AC112497.1, FGD1, NAA60, KCNC1,
RP11-697E2.12, HNRNPA3, RP11-671M22.4, PTMS, BRI3P1, RP11-496I2.4, GPR20, FOXD4, CGB1, RP11-325L12.3, CD248, THOC6, SEMA3G, ZMYM3, TECPR2, TELO2, RP11-834C11.12, ZNF282, VSIG10L, RING1, NRTN, TMEM132E, PCGF2, RNF187, PBX2,
MAPK8IP3, HOXD13, CDIP1, RP11-460E7.8, TPBGL, GSTP1P1, GPRC5B, TTYH2, AC004840.8, RP11-46I1.2, SIX6, LHX1, RP11-49P4.7, PRRC2A, PCDHA2, NLGN2, DVL2, C1QTNF4, PHC1P1, ZNF786, ARHGEF17, PTPN23, JARID2, CHTF18, HNRNPA0,
GLIS2, DIO3, RCOR2, SGSH, ST8SIA2, DPYSL4, NHLRC4, RIPPLY1, ARHGAP39, GARS1P1, CCNF, ALX4, OBSCN-AS1, CTB-180A7.8, ZNF703, EHMT2, ZBTB12, RP11-736N17.11, NRXN2, ADAM1A, RP11-670N15.2, LRRC4B, POLR2A, TSC2, INPPL1,
CLCP1, MLST8, E4F1, RTN4R, ZNF648, ZNF319, GRK1, CSNK1D, PCDHA7, MXRA5Y, UBTF, TCF7L1, ARX, CENPVL3, AC073135.8, CICP6, LA16C-306E5.2, DLX4, FAM27E2, ZNF598, MOV10, RAX2, DTX3, DUXAP6, TEN1-CDK3,
SLC22A12, LGI3, SPINDOC, ZCCHC24, RP11-644F5.12, ZNF512B, RP11-1212A22.1, VASN, UBE2O, H4C10P, KCNA5, ARMC5, TNRC18, IFT140, ADRA1D, FGFR1, AL034550.1, RP1-137F1.3, CTC-412M14.6, NUCLEOLIN, AP000344.4, SNHG33, AC010975.2, VWFP1, RP11-274B21.2,
PDIA4, FAM168B, TSSK2, PCDH8, AC009336.19, DNAAF5, RP11-69M1.4, LSM14B, GRM4, PCDHB18P, SLC4A2, OTUD7A, RP11-552E4.5, ADAMTS10, EFNB1, JMJD4, CREBBP, TEDC2, AP000593.5, MCM2, ZCCHC3, SCN5A, ROR2, ATP8B2, ACIN1,
VARS2, CTD-2054N24.1, CLCN7, P3H3, VDAC1P2, PSD, CCDC78, RP11-460G11.2, LRRTM1, GP1BB, EZH2, MAGEL2, LDB1, RBMXL3, INTS15, AP002884.2, REPIN1, NEFH, NEURL4, SH2D6, PDLIM7, MT-ND6, PRRT4, FOXD4L1, ZBED3,
PAX2, DIRAS1, MEF2D, AXIN1, CAMSAP3, HDAC5, ISYNA1, CLEC2L, NAT10, NCOA5, TBC1D10B, ZBTB22, EEF1B2P7, TBL3, PKD1P6, WASH2P, SAP25, VN1R25P, CNNM3, UBE2SP1, GM2AP1, KHNYN, CTB-14A14.2, RNPS1, BAG6,
SPSB3, MTCO2P8, POM121B, ZNF618, RSPH14, ALK, ITM2C, ZNF692, RP11-747H12.4, TCF3, CASKIN1, CIZ1, AC090498.1, PCDH12, FAM181A, LARP1, DAB2IP, SLIT1, HCFC1, ASB12, XAB2, RAB40C, ZNF580, VASH1, C22orf46P,
ARHGEF25, DMBX1, IGHV5-78, EME2, SIGLEC16, FZD2, FAM193B, DCHS1, OR7E86P, ZNF517, FAM171A2, CPNE9, SOX21, CASKIN2, RP11-403F21.4, TTYH3, ZBED4, EBLN1, PTCH1, TEAD3, MAFIP, MYH10, SNN, FLRT1, ASPNAT,
FXNP2, WDR24, H3-4, RPL5P7, RNF157, ZNRF2P2, FBXL12, SCARF2, RNF26, MTA1, HLA-DPA2, PKD1P1, SEPTIN5, ZNF579, RP11-1E11.1, BRD2, DDX42, PIGQ, TRIL, SNX29P2, CIC, PRKAR1B, LRIG1, OR7E102P, PRPF19
